ZNF670 (zinc finger protein 670)
Homo sapiens, ChEA3 tissue library, brain

Content: genes co-expressed with the factor in samples of this tissue

Co-expressed genes (300):
KRT18P1, PEBP1P1, GLULP3, UBA6, RP11-116B19.2, RP11-71C5.2, SRRM5, TPI1P3, CLHC1, TOP2A, RP11-447G11.1, MTERF1, GOLPH3L, RP11-73B2.6, RPS20P15, TFAP2C, ZFAND6, WTAP, MTPAP, NUP205, OBI1, RPL31P15, METAP1, RP11-631M21.7, ZNF286A,
DDX5, SRSF10, BAG4, MPZL1, OR6M2P, TIA1, CSNK1A1, MARCKS, CKAP5, KPNA2, ILF2, RP11-571F15.2, HMGB1, PGGT1B, FCF1P6, RP11-572P18.1, KRT17P5, CHD1, SET, CTSLP8, HSPE1-MOB4, SLC25A5P3, CCT5, TRIB1, H2AZ1,
RPS2P45, EIF4E, CCNG1, TCEANC, RP11-98J23.2, DYNLT1, ZNF670-ZNF695, PSMB6, CTSLP1, LBR, NUSAP1, ZNF518B, SKIDA1, RGR, ZNF432, RBPJP2, NIPSNAP3B, PDIK1L, VN1R5, CPNE3, WEE1, MIER3, NHLRC2, LDHAP2, CTD-3051L14.13,
BAZ2B, CASP2, HDAC1P1, PPIAP14, UBLCP1, RP11-168A11.4, SRSF3, SAR1A, RP11-107G24.3, TCF12, RO60, SNRPCP5, MRPL42, EXOC3L2, LINS1, CDC123, DDX1, SRSF6, CTD-2126E3.5, HAT1, SNRPGP10, PSMA2, BARD1, TGFBR1, AL365202.1,
OR52B5P, RP11-460B17.1, STRN3, ARID2, TMPO, CREB5, KRT18P31, ANKRD10, PHIP, LSM12, SUPT20H, RP11-343H5.4, CLK1, CHD7, PPP1CB, RPL7, SINHCAF, MAPK1IP1L, OR10AE3P, HMGB2, ZNF761, CABP4, SLC5A1, XRCC5, NOX4,
SUCLG2P4, AF111168.1, CKS2, GUSBP2, AP004289.1, RRM1, KIF4A, ZNF700, FGFR3P5, LDHB, UBA3, HMGN2, RP11-79D8.2, ZNF682, TMEM209, VDAC3, SARNP, RP11-526A4.1, FANCM, NDC80, RP11-613M10.9, ADH5, TMEM41A, OR51A4, ANP32E,
PBK, GCSAML, NT5C1B, AC022182.2, PSMA4, RP11-508N12.3, SDCBP, RP11-460G11.2, RP3-363L9.1, ZNF675, SNRPE, C3orf49, SMC3, KDM5B, CSTF1, TLK1, TFF2, CDCA7, ACP3, TMEM33, PTTG1, PDS5B, CASP8AP2, CCND2, TBCEL,
KRT17P7, POTEC, THUMPD1, BRCA2, RP11-101B14.4, PGBD2, VRK1, YTHDF2, SBNO1, MAP3K1, ATL2, CD300LD, RAD21, SLCO5A1, EFCAB5, RP11-106D4.3, CEP70, ESD, AC108448.2, LDHAP3, TRA2A, MTF2, EEF1A1P6, RP11-346C16.1, ZBED5,
RP11-109N23.6, MKI67, XDH, CTB-147N14.7, PCMTD1, SMC4, RP1-274L7.4, CCNB2, CNOT9, OR11A1, EEF1A1P11, REST, ZNF420, NFIA, ASB14, ALG8, AHCYP5, MOSPD1, AC136352.3, LARP1P1, H3P41, CDK1, AOX2P, LEKR1, NRBF2P5,
CKAP2, TIGD6, CTD-2583A14.9, IARS2P1, DCLRE1C, NAE1, RP11-526D8.7, KLKP1, HTN3, ZFP42, HIF1AP1, TMEM40, QNG1, TOR1AIP2, MOB1A, CHP1, ZNF124, G3BP1, RBBP4P1, NUP160, TRMT61B, ZNF578, NUP107, PTGR3, TMEM41B,
MAD2L1, YWHAQP6, RP1-76C18.1, CBR4, SHQ1, USP3, BTF3L4, RP11-369K16.1, RP11-632K20.2, TMSB15A, LRRC10, KCTD18, SEPTIN7, KIF20B, AC007064.25, ATP5MGP4, STYX, THRAP3, SLC2A3P2, C3orf70, HFM1, ROR1, ZNF69, PTBP2, CGAS,
SUMO1, ZNF22, IL2RA, SOX11, ACOT12, EDEM1, OCLN, ARF6, BRCC3P1, MLANA, NR6A1, ADNP, RP11-759A9.2, C2orf68, MTBP, NOX5, FOXL2NB, CATSPERB, CAPZA1, NCMAP, ECT2, TEFM, ANKLE1, SH3GL1P2, ABCB10
